phosphatidylinositol-4,5-bisphosphate 5-phosphatase activity
Sus scrofa, Gene Ontology annotations

Catalysis of the reaction: 1-phosphatidyl-1D-myo-inositol 4,5-bisphosphate + H2O = 1-phosphatidyl-1D-myo-inositol 4-phosphate + phosphate.

Identifier: GO:0004439
Synonyms: PI(4,5)P2 5-phosphatase activity
Parent terms: is a phosphatidylinositol phosphate 5-phosphatase activity; is a phosphatidylinositol-4,5-bisphosphate phosphatase activity
Aspect: molecular function
Evidence codes: IBA biological aspect of ancestor; IEA electronic annotation

Genes annotated directly (1):
- INPP5K (inositol polyphosphate-5-phosphatase K): enables, IEA

Genes annotated directly: enables, IEA; IBA (6):
SYNJ2 INPP5B INPP5J OCRL INPP5E SYNJ1
